protein localization to microtubule plus-end (GO:1904825)
Homo sapiens, miEAA, GO Annotations indirect mature

microRNAs (2):
hsa-miR-124-3p hsa-miR-335-5p
